GO term: histone H3K27me3 reader activity
Species: Danio rerio
Database: Gene Ontology annotations
Description: A histone reader that recognizes a histone H3 trimethylated at lysine 27.
Identifier: GO:0061628
Parent terms: is a histone H3 reader activity
Aspect: molecular function
Evidence codes: IBA biological aspect of ancestor; IDA direct assay; ISS sequence or structural similarity

Genes annotated directly (4):
- lrwd1 (leucine-rich repeats and WD repeat domain containing 1): enables, ISS
- hdgfl2 (HDGF like 2): enables, IBA
- kdm6bb (lysine demethylase 6B b): enables, IDA PMID:29378332
- cdyl (chromodomain Y like): enables, IBA
